GO term: exit from mitosis
Species: Gallus gallus
Database: Gene Ontology annotations
Description: The cell cycle transition where a cell leaves M phase and enters a new G1 phase. M phase is the part of the mitotic cell cycle during which mitosis and cytokinesis take place.
Identifier: GO:0010458
Synonyms: exit from mitotic division; mitotic exit
Parent terms: is a mitotic cell cycle phase transition; part of mitotic nuclear division
Aspect: biological process
Evidence codes: IEA electronic annotation; ISS sequence or structural similarity

Genes annotated directly (6):
- CHMP2A (charged multivesicular body protein 2A): involved in, IEA; ISS
- CTDP1 (CTD phosphatase subunit 1): involved in, IEA
- CHMP7 (charged multivesicular body protein 7): involved in, IEA; ISS
- PPP2R2D (protein phosphatase 2 regulatory subunit Bdelta): involved in, ISS
- SPAST (spastin): involved in, ISS; IEA
- CHMP4B (charged multivesicular body protein 4B): involved in, ISS
